Organism: Xenopus laevis
Source: Gene Ontology annotations
Aspect: molecular function
Evidence codes: IEA electronic annotation

Genes annotated directly (3):
- alkal1.L (fALK and LTK ligand 1 L homeolog): enables, IEA
- alkal2.L (ALK and LTK ligand 2 L homeolog): enables, IEA
- alkal2.S (ALK and LTK ligand 2 S homeolog): enables, IEA

GO term: receptor signaling protein tyrosine kinase activator activity
Binds to and increases the activity of a receptor signaling protein tyrosine kinase.
Identifier: GO:0030298
Synonyms: receptor signalling protein tyrosine kinase activator activity
Parent terms: is a protein tyrosine kinase activator activity
